proteoglycan metabolic process
Sus scrofa, Gene Ontology annotations

The chemical reactions and pathways involving proteoglycans, any glycoprotein in which the carbohydrate units are glycosaminoglycans.

Identifier: GO:0006029
Synonyms: proteoglycan metabolism
Parent terms: is a glycoprotein metabolic process
Child terms with annotated genes: proteoglycan biosynthetic process (49); proteoglycan catabolic process (19); heparan sulfate proteoglycan metabolic process (33); heparin proteoglycan metabolic process (7); keratan sulfate proteoglycan metabolic process (5); chondroitin sulfate proteoglycan metabolic process (27); dermatan sulfate proteoglycan metabolic process (8)
Aspect: biological process
Evidence codes: IEA electronic annotation

Genes annotated directly (3):
- ADAMTS12 (ADAM metallopeptidase with thrombospondin type 1 motif 12): involved in, IEA
- ADAMTS7 (ADAM metallopeptidase with thrombospondin type 1 motif 7): involved in, IEA
- B4GALT7 (beta-1,4-galactosyltransferase 7): involved in, IEA

Further genes annotated to more specific terms (70):
- CSGALNACT2 (chondroitin sulfate N-acetylgalactosaminyltransferase 2)
- XYLT2 (xylosyltransferase 2)
- NDST2 (N-deacetylase and N-sulfotransferase 2)
- UGDH (UDP-glucose 6-dehydrogenase)
- NAGLU (N-acetyl-alpha-glucosaminidase)
- EXTL3 (exostosin like glycosyltransferase 3)
- HS3ST2 (heparan sulfate-glucosamine 3-sulfotransferase 2)
- LOC100517735
- B3GAT1 (beta-1,3-glucuronyltransferase 1)
- B3GAT2 (beta-1,3-glucuronyltransferase 2)
- CHPF2 (chondroitin polymerizing factor 2)
- HS3ST1 (heparan sulfate-glucosamine 3-sulfotransferase 1)
- NDST3 (N-deacetylase and N-sulfotransferase 3)
- GLCE (glucuronic acid epimerase)
- ADAMTS20 (ADAM metallopeptidase with thrombospondin type 1 motif 20)
- FAM20B (FAM20B glycosaminoglycan xylosylkinase)
- HS3ST6 (heparan sulfate-glucosamine 3-sulfotransferase 6)
- GPC1 (glypican 1)
- HS3ST3B1 (heparan sulfate-glucosamine 3-sulfotransferase 3B1)
- PXYLP1 (2-phosphoxylose phosphatase 1)
- LOC100522551
- NDST4 (N-deacetylase and N-sulfotransferase 4)
- XYLT1 (xylosyltransferase 1)
- CHSY3 (chondroitin sulfate synthase 3)
- B3GAT3 (beta-1,3-glucuronyltransferase 3)
- GNS (glucosamine (N-acetyl)-6-sulfatase)
- B3GALT6 (beta-1,3-galactosyltransferase 6)
- CHST1 (carbohydrate sulfotransferase 1)
- CHST7 (carbohydrate sulfotransferase 7)
- ADAMTS4 (ADAM metallopeptidase with thrombospondin type 1 motif 4)
- LOC397380 (beta-1,4-galactosyltransferase 4)
- CHST13 (carbohydrate sulfotransferase 13)
- HS6ST1 (heparan sulfate 6-O-sulfotransferase 1)
- SLC10A7 (solute carrier family 10 member 7)
- GALNS (galactosamine (N-acetyl)-6-sulfatase)
- CHST14 (carbohydrate sulfotransferase 14)
- IDS (iduronate 2-sulfatase)
- EXTL1 (exostosin like glycosyltransferase 1)
- CHST11 (carbohydrate sulfotransferase 11)
- HS6ST3 (heparan sulfate 6-O-sulfotransferase 3)
- CSGALNACT1 (chondroitin sulfate N-acetylgalactosaminyltransferase 1)
- CHPF (chondroitin polymerizing factor)
- SULF1 (sulfatase 1)
- SGSH (N-sulfoglucosamine sulfohydrolase)
- CHST3 (carbohydrate sulfotransferase 3)
- HS3ST4 (heparan sulfate-glucosamine 3-sulfotransferase 4)
- HGSNAT (heparan-alpha-glucosaminide N-acetyltransferase)
- CHSY1 (chondroitin sulfate synthase 1)
- HYAL4 (hyaluronidase 4)
- HS2ST1 (heparan sulfate 2-O-sulfotransferase 1)
- GUSB (glucuronidase beta)
- HPSE (heparanase)
- HEXA (hexosaminidase subunit alpha)
- GLB1 (galactosidase beta 1)
- HS3ST5 (heparan sulfate-glucosamine 3-sulfotransferase 5)
- CANT1 (calcium activated nucleotidase 1)
- LOC100154844 (heparan-alpha-glucosaminide N-acetyltransferase)
- EXT1 (exostosin glycosyltransferase 1)
- CHST8 (carbohydrate sulfotransferase 8)
- CHST10 (carbohydrate sulfotransferase 10)
- DSE (dermatan sulfate epimerase)
- CHST12 (carbohydrate sulfotransferase 12)
- HS3ST3A1 (heparan sulfate-glucosamine 3-sulfotransferase 3A1)
- DSEL (dermatan sulfate epimerase like)
- SLC35B2 (solute carrier family 35 member B2)
- EXT2 (exostosin glycosyltransferase 2)
- CHST9 (carbohydrate sulfotransferase 9)
- B3GNT7 (UDP-GlcNAc:betaGal beta-1,3-N-acetylglucosaminyltransferase 7)
- SULF2 (sulfatase 2)
- HYAL1 (hyaluronidase 1)
